neurilemmoma
Drosophila melanogaster, Alliance of Genome Resources disease annotations

A neuroma that is characterized as a benign nerve sheath tumor that is composed of Schwann cells.

Identifier: DOID:3192
Synonyms: benign neurilemmoma; MPNST; neurilemmomas; neurilemmosarcoma; neurilemoma; neurinoma
Parent terms: is a cell type benign neoplasm; is a neuroma
Child terms with annotated genes: acoustic neuroma (7); schwannomatosis (4); peripheral nerve schwannoma (3)
Evidence codes: IEA electronic annotation

Associated genes (6):
- so (sine oculis): marker via orthology, IEA based on SIX1 (Hsa)
- Spn28Dc (Serpin 28Dc): marker via orthology, IEA based on SERPINE1 (Hsa)
- Lztr1 (Leucine zipper like transcription regulator 1): implicated via orthology, IEA based on LZTR1 (Hsa)
- Pvr (PDGF- and VEGF-receptor related): marker via orthology, IEA based on KDR (Hsa)
- elg1 (enhanced level of genomic instability 1): marker via orthology, IEA based on ATAD5 (Hsa)
- Mer (Merlin): implicated via orthology, IEA based on NF2 (Hsa)

Further genes annotated to more specific terms (10):
- Coq6 (Coenzyme Q6)
- Cyp303a1 (Cytochrome P450 303a1)
- phtm (phantom)
- Kdm4A (Lysine demethylase 4A)
- Kdm4B (Lysine demethylase 4B)
- btl (breathless)
- htl (heartless)
- p53 (p53)
- Snr1 (Snf5-related 1)
- Xpd (Xeroderma pigmentosum D)
